visual perception
Homo sapiens, Harmonizome dataset GO Biological Process Annotations 2025

The series of events required for an organism to receive a visual stimulus, convert it to a molecular signal, and recognize and characterize the signal. Visual stimuli are detected in the form of photons and are processed to form an image. (Gene Ontology, GO_0007601)

Link: http://amigo.geneontology.org/amigo/term/GO:0007601
Set type: biological process
Association: gene-biological process associations from curated gene annotations
Measurement: association by literature curation

Genes (102):
ABLIM1, ADGRV1, AOC2, ARR3, ATF6, ATXN7, BBS2, BEST1, CABP1, CABP2, CABP4, CACNA1F, CACNA2D4, CEP250, CHRNB2, CNGB1, COL11A1, COL18A1, COL1A1, COL2A1, CRYBA1, CRYBA2, CRYBA4, CRYBB1, CRYBB2,
CRYBB3, CRYBG3, CRYGA, CRYGB, CRYGC, CRYGD, CRYGN, CRYGS, CRYZ, DDI2, DHRS3, DNAJC19, DRAM2, EFEMP1, EML2, EYA3, EYA4, EYS, FSCN2, GNAT1, GNAT2, GNAT3, GPR143, GPR179, GRM6,
GRM8, GUCA1ANB-GUCA1A, GUCA1B, GUCA1C, GUCY2F, IMPG2, KCNK9, KIFC3, KRT12, LOC102724652, LUM, MED12, MYO7A, MYO9A, NECTIN4, NUDT19, NXNL2, OAT, OPA3, PAX2, PAX6, PDE6C, PITPNA, POU4F3, POU6F2,
PRPH2, RABGGTA, RABGGTB, RAX, RBP3, RD3, RDH10, RDH12, REEP6, RGS16, RGS9BP, ROM1, RPE65, RPGR, SFRP5, SIX3, SIX6, SLC24A1, SLC4A10, TH, TRPM1, TULP1, TULP2, TYR, VAX2,
WFS1, ZIC2
